# CDCA4

Organism: Homo sapiens
Source: Harmonizome dataset Pathway Commons Protein-Protein Interactions
Set type: interacting protein
Association: protein-protein associations from low-throughput or high-throughput protein-protein interaction data
Measurement: association by data aggregation

cell division cycle associated 4. This gene encodes a protein that belongs to the E2F family of transcription factors. This protein regulates E2F-dependent transcriptional activation and cell proliferation, mainly through the E2F/retinoblastoma protein pathway. It also functions in the regulation of JUN oncogene expression. This protein shows distinctive nuclear-mitotic apparatus distribution, it is involved in spindle organization from prometaphase, and may also play a role as a midzone factor involved in chromosome segregation or cytokinesis. Two alternatively spliced transcript variants encoding the same protein have been noted for this gene. Two pseudogenes have also been identified on chromosome 1. [provided by RefSeq, May 2014] (NCBI Entrez Gene Database, 55038)

Genes (172):
MAP7, PRDX1, ACACB, UBA52, SUGP2, XPO1, MYL6, PPP2R2A, MRPL12, SERBP1, PPP2CB, RPL7A, SUPT7L, KRT78, SMC4, KRT1, TRIM28, PRPF40A, MTREX, MKI67, PSD4, DAZAP1, TMPO, SUV39H1, KRT81,
SEPHS1, CCT8, R3HCC1, RPL17, PCMT1, RPLP1, HNRNPU, JUP, RPL4, PPP2CA, VIM, MCCC1, KPNB1, RPS23, RPLP2, SKA3, HSPA1B, KRT16, ELAVL1, PC, CCT6A, RAN, KDM1A, KRT33B, LSM12,
CALM1, KAT2B, SKA2, CCT3, EEF1A2, IER5, RPL14, TUBB4B, ZBTB21, RPL19, DOCK5, ECH1, SERTAD4, RPS27L, KRT85, DDX21, SGO2, ALB, DSG1, DDX6, RPS8, RPS14, ZCCHC8, RPS4X, DSP,
HNRNPA2B1, KRT14, RPS27, RBMXL1, PRMT6, RBM7, RPL23, YBX1, IRS4, HSPA5, HNRNPL, TUBB, EEF1B2, SKA1, KRT6A, PPP4C, YWHAE, RECQL4, S100A9, NME2, C1QBP, JUN, PPP2R1B, IQGAP1, MCCC2,
OGT, TUFM, PRDX3, DCD, RPS6, TUBA1B, KRT5, ZC3HAV1, RBM25, PCCA, HNRNPF, HCFC2, DYNLL1, BAG2, CAPZA1, HSPA8, RPL12, CAPZB, MATR3, RPL11, HSPA9, CDC42, PTK2B, RPLP0, KRT31,
SIK2, KRT32, UBC, RPS11, ATXN2L, HSP90AA1, NUFIP2, HNRNPK, RPL21, TCP1, KRT6B, S100A8, CAD, ACTB, S100A7, PRSS1, GRPEL1, PPP2R2B, DDX3X, CCT5, KRT10, HSPD1, SUV39H2, PPP2R2C, RPL6,
MYO9A, ZNF451, DDX17, MCM5, CCT4, PCCB, RPL24, KRT9, PPP2R1A, KRT2, PRDX4, ANXA2, H1-4, CCT2, RPL30, PABPC1, CCT7, MRPS27, ACACA, HCFC1, HNRNPH1, EEF1A1

Link: http://www.ncbi.nlm.nih.gov/gene/55038
